Organism: Caenorhabditis elegans
Source: Alliance of Genome Resources disease annotations
Evidence codes: IEA electronic annotation

Associated genes (2):
- gpa-16 (Guanine nucleotide-binding protein alpha-16 subunit): implicated via orthology, IEA based on GNAT1 (Hsa)
- gpa-4 (Guanine nucleotide-binding protein alpha-4 subunit): implicated via orthology, IEA based on GNAT1 (Hsa)

Disease: congenital stationary night blindness 1G
A congenital stationary night blindness characterized by autosomal recessive inheritance that has material basis in homozygous mutation in the GNAT1 gene on chromosome 3p21.
Identifier: DOID:0110714
Synonyms: congenital stationary night blindness type 1G; CSNB1G
Parent terms: is a congenital stationary night blindness; is a autosomal recessive disease
